Zfp143
Mus musculus, miEAA, TransmiR Transcription factors precursor

microRNAs (109):
mmu-mir-8111, mmu-mir-1956, mmu-mir-7037, mmu-mir-7054, mmu-mir-125b-2, mmu-mir-707, mmu-mir-3960, mmu-mir-7061, mmu-mir-3064, mmu-mir-1898, mmu-mir-331, mmu-mir-484, mmu-mir-8118, mmu-mir-7661, mmu-mir-6947, mmu-mir-5125, mmu-let-7e, mmu-mir-709, mmu-mir-719, mmu-mir-6991, mmu-mir-3569, mmu-mir-3087, mmu-mir-7067, mmu-mir-32, mmu-mir-2861,
mmu-mir-7073, mmu-mir-7225, mmu-mir-7655, mmu-mir-7650, mmu-mir-7682, mmu-mir-695, mmu-mir-7075, mmu-mir-7033, mmu-mir-6345, mmu-mir-7578, mmu-mir-505, mmu-mir-7654, mmu-mir-22, mmu-mir-6359, mmu-mir-7648, mmu-mir-6409, mmu-mir-682, mmu-mir-5104b, mmu-let-7g, mmu-mir-28c, mmu-mir-706, mmu-mir-1955, mmu-mir-6932, mmu-mir-7069, mmu-mir-99b,
mmu-mir-15b, mmu-mir-6911, mmu-mir-7024, mmu-mir-7669, mmu-mir-130c, mmu-mir-3057, mmu-mir-7055, mmu-mir-7079, mmu-mir-3068, mmu-mir-7657, mmu-mir-6961, mmu-mir-6952, mmu-mir-5622, mmu-mir-3618, mmu-mir-3069, mmu-mir-6236, mmu-mir-761, mmu-mir-1306, mmu-mir-6948, mmu-mir-1930, mmu-mir-7119, mmu-mir-7089, mmu-mir-7064, mmu-mir-8098, mmu-mir-7038,
mmu-mir-698, mmu-mir-12188, mmu-mir-6912, mmu-mir-125a, mmu-mir-6987, mmu-mir-3091, mmu-mir-6337, mmu-mir-7237, mmu-mir-5116, mmu-mir-7046, mmu-mir-6960, mmu-mir-7219, mmu-mir-12191, mmu-mir-16-2, mmu-mir-103-1, mmu-mir-1958, mmu-mir-1945, mmu-mir-7008, mmu-mir-361, mmu-mir-6541, mmu-mir-34c, mmu-mir-6896, mmu-mir-7658, mmu-mir-1950, mmu-mir-7116,
mmu-mir-1938, mmu-mir-6902, mmu-mir-128-1, mmu-mir-7052, mmu-mir-9769, mmu-mir-1964, mmu-mir-34b, mmu-mir-7002, mmu-mir-1271
